CD4-positive or CD8-positive, alpha-beta T cell lineage commitment
Rattus norvegicus, Gene Ontology annotations

The process in which an immature T cell commits to CD4-positive T cell lineage or the CD8-positive lineage of alpha-beta T cells.

Identifier: GO:0043369
Synonyms: CD4-positive or CD8-positive, alpha-beta T lymphocyte lineage commitment; CD4-positive or CD8-positive, alpha-beta T-cell lineage commitment; CD4-positive or CD8-positive, alpha-beta T-lymphocyte lineage commitment; CD4-positive/CD8-positive, alpha-beta T cell lineage commitment
Parent terms: is a T cell lineage commitment; part of positive T cell selection
Child terms with annotated genes: CD4-positive, alpha-beta T cell lineage commitment (15); CD8-positive, alpha-beta T cell lineage commitment (2)
Aspect: biological process
Evidence codes: ISO sequence orthology; ISS sequence or structural similarity

Genes annotated directly (3):
- Braf (B-Raf proto-oncogene, serine/threonine kinase): acts upstream of or within, ISO
- Shh (sonic hedgehog signaling molecule): involved in, ISS; ISO
- Cyld (CYLD lysine 63 deubiquitinase): acts upstream of or within, ISO

Further genes annotated to more specific terms (16):
- Il4 (interleukin 4)
- Tbx21 (T-box transcription factor 21)
- Ctsl (cathepsin L)
- Il6r (interleukin 6 receptor)
- Stat3 (signal transducer and activator of transcription 3)
- Bcl2 (BCL2, apoptosis regulator)
- Il6 (interleukin 6)
- Ly9 (lymphocyte antigen 9)
- Spn (sialophorin)
- Irf4 (interferon regulatory factor 4)
- Slamf6 (SLAM family member 6)
- Mtor (mechanistic target of rapamycin kinase)
- Batf (basic leucine zipper ATF-like transcription factor)
- Otud5 (OTU deubiquitinase 5)
- Tox (thymocyte selection-associated high mobility group box)
- Stat6 (signal transducer and activator of transcription 6)
